Set: PMC1783401__F6
Species: Homo sapiens
Database: Harmonizome dataset PFOCR Pathway Figure Associations 2023
Description: Integration of Runx1 and the BMP signaling pathway into the SCL transcriptional network (Pathway Figure Optical Character Recognition, )
Study: PMC1783401
Link: https://pfocr.wikipathways.org/figures/PMC1783401__F6.html
Set type: pathway

Genes (7):
BMP4, ERG, FLI1, GATA2, RUNX1, SMAD1, SMAD6
